adenine transmembrane transporter activity
Canis lupus familiaris, Gene Ontology annotations

Enables the transfer of adenine, 6-aminopurine, from one side of a membrane to the other.

Identifier: GO:0015207
Parent terms: is a purine nucleobase transmembrane transporter activity
Aspect: molecular function
Evidence codes: IEA electronic annotation

Genes annotated directly (2):
- SLC29A1 (solute carrier family 29 member 1): enables, IEA
- SLC29A2 (solute carrier family 29 member 2): enables, IEA
